VAMP8
Homo sapiens, miEAA, miRTarBase mature

microRNAs (26):
- hsa-miR-124-3p
- hsa-miR-6817-3p
- hsa-miR-455-3p
- hsa-miR-6809-3p
- hsa-miR-4524b-3p
- hsa-miR-3916
- hsa-miR-4768-5p
- hsa-miR-6833-3p
- hsa-miR-449b-3p
- hsa-miR-6859-5p
- hsa-miR-3137
- hsa-miR-3125
- hsa-miR-4691-3p
- hsa-miR-6873-3p
- hsa-miR-4753-3p
- hsa-miR-7156-3p
- hsa-miR-7110-3p
- hsa-miR-877-5p
- hsa-miR-6832-5p
- hsa-miR-20b-3p
- hsa-miR-7-5p
- hsa-miR-193b-3p
- hsa-miR-16-5p
- hsa-miR-4428
- hsa-miR-4732-5p
- hsa-miR-130b-5p
